# GOBP_CYTOLYSIS

Organism: Mus musculus
Source: MSigDB 2026.2.Mm, GO biological process

cytolysis

Members (12):
- Igtp (interferon gamma induced GTPase)
- Ninj1 (ninjurin 1)
- Gbp7 (guanylate binding protein 7)
- Camp (cathelicidin antimicrobial peptide)
- Ccl28 (C-C motif chemokine ligand 28)
- Gbp5 (guanylate binding protein 5)
- Gbp2 (guanylate binding protein 2)
- Gbp3 (guanylate binding protein 3)
- Gbp2b (guanylate binding protein 2b)
- Pim1 (Pim1, proto-oncogene, serine/threonine kinase)
- Sfn (stratifin)
- Rraga (Ras-related GTP binding A)

Exact source: GO:0019835
